Relations of Homo sapiens CABCOCO1 in MSigDB transcription factor motif sets, through Pathway Commons

CABCOCO1 has its expression controlled by CDX2; POU2F1; STAT4; STAT5A; YY1; ZEB1.